Gene list: GOBP_NEGATIVE_REGULATION_OF_CELL_DIVISION
Species: Homo sapiens
Database: MSigDB 2026.2.Hs, GO biological process
Description: negative regulation of cell division
Exact source: GO:0051782

Members (13):
AURKB, BLM, CHMP4C, E2F7, E2F8, GPR15LG, MIR145, MYC, PTCH1, SUSD2, TXNIP, VPS4A, ZFYVE19
